# FOXP4 (forkhead box P4)

Organism: Homo sapiens
Source: ChEA3 tissue library, endocrine glands
Content: genes co-expressed with the factor in samples of this tissue

Co-expressed genes (300):
CRIP2, CD81, RAB25, PRKCSH, PLEKHA4, TMC4, ZBTB42, LHPP, RAB11B, AP1M2, PCGF2, CLDN3, LAD1, ORMDL3, PPDPF, IGSF8, NRGN, ARHGEF16, DYNC2I2, PRSS8, ELMO3, SLC6A13, LSR, GNB2, RNF224,
EPHB6, MARCKSL1, CLIC3, DDAH2, SSH3, ECRG4, PPARD, PRPF6, C11orf52, TLE5, FKBP8, XXCOS-LUCA11.5, LTBP3, PPM1M, NHERF2, JUP, PATZ1, CNKSR1, CNDP2, CERS4, ADAM15, EVPL, EPS8L1, CORO1B, ALKAL1,
ETV4, HNRNPUL2, S100A5, CHI3L2, CAMSAP3, RFXANK, ZNF575, VSIG2, S100A1, S100A13, RNF167, CLPTM1L, SLC22A17, SCX, MAP3K11, ZNF865, PTPRA, INHBB, UBTF, RALY, MYH14, TMEM125, MXRA8, RUSF1, GTF2F1,
WFDC2, RASGEF1C, UBE2QL1, GGT1, GABRD, CLDN7, NFKBIL1, RHPN1, COXFA4L2, FAM171A2, MFSD6L, GLT1D1, AC072052.7, RING1, CAPZB, CFAP36, SPRYD3, ERFE, PGAP3, AC012314.1, AC012314.2, AC012314.3, AC012314.4, AC012314.5, AC012314.6,
FUS, KRT18, RPS4X, CCHCR1, CCDC61, EFHD1, ZDHHC1, C1QTNF5, GNL1, RP11-848P1.7, HYI, GRB7, HDAC1, TMEM54, TMT1B, TNFSF13, GPR108, ZNF777, F8A1, DLX3, ISLR, TRAPPC1, ERBB2, NAB2, RAB34,
EFEMP2, BCAM, SEMA3F, ABHD12, HEY2, KIF22, TMEM141, SFTPD, CRYGN, VANGL2, VAMP8, SF3B2, TPPP3, DNAJB2, EMC10, WDR86, SIGIRR, S100A6, PRR15, SACK1H, GJB3, SLC38A10, LMTK3, APH1A, LDOC1,
MAL, OR51E1, CAPN1, IGFALS, CAPNS1, RASD2, NPC2, ASPNAT, ZNF467, CIRBP, TPT1, TRIM8, RP11-216L13.16, TNFSF12, PDE9A, GPR27, STK25, PDLIM4, SDF4, KDF1, VEGFC, COX4I2, STXBP2, CXXC5, VWA1,
SART1, GFRA2, CHPF, PYGO2, AGPAT1, RPS16, USF2, CLDN9, HNRNPA0, ADGRG1, ABCA2, SPINT2, BHLHE41, GIT1, HPN, DUOXA1, MEN1, EPCAM, MBD2, CLDN4, C1orf210, FBXL16, LPAR5, RPL28, TTC9,
ILDR1, TMEM43, ZBED2, RSPO4, DNASE2, ANXA11, MBIP, ACOX2, RAMP2, SOX9, AAMP, GSDMD, RGS14, NINJ1, RSPH1, CDC42BPG, TRIP6, MMP15, KLHDC9, CTXN1, PPP1R7, DAP, CDC42EP5, DGCR2, AIP,
DLG3, CRTC1, PRRG2, PRR12, ANKS6, SSBP4, VASN, ABHD14B, PRKD2, NKX2-1, EML3, NAA80, PALM, CNOT3, ARHGEF19, MARK2, FUCA1, RPL39P40, MAPKAPK3, LCN12, RNF187, CITED1, INO80B-WBP1, LTBP4, HHEX,
GGT7, FYN, ADGRL1, DENND6B, RXRG, DUS1L, LMF2, ITPK1, ZNF428, P3H3, CALCOCO1, ECI1, DRAP1, CRACDL, TMEM129, CRIP1, SERPINA1, COL8A2, LRRC75B, LBH, LGALS3, DAB2IP, SLC16A11, TSTD1, TCEA2,
ZNF319, GRIK5, ENTPD2, PTK7, TLE6, TLE2, UBXN6, METRNL, AGPAT2, MACROD1, SOX18, PPP1R14C, XAB2, AXIN1, GSTP1, GHDC, PRSS16, SALL1, C1orf116, GGCT, AQP1, DYNLRB2, PSMC1P5, MRGPRE, FBRS
